Phenotype: Embryonal rhabdomyosarcoma
Organism: Homo sapiens
Source: Human Phenotype Ontology gene annotations
Identifier: HP:0006743
Parent terms: is a Rhabdomyosarcoma; is a Embryonal neoplasm

Genes with this phenotype in their diseases (5):
- SLC67A1 (solute carrier family 67 member 1): Embryonal Rhabdomyosarcoma 1 (OMIM:268210)
- NF1 (neurofibromin 1): neurofibromatosis type 1 (OMIM:162200, 3/148)
- MAD1L1 (mitotic arrest deficient 1 like 1): mosaic variegated aneuploidy syndrome 7 with inflammation and tumor predisposition (OMIM:620189, 1/1)
- DICER1 (dicer 1, ribonuclease III): Embryonal Rhabdomyosarcoma 2 (OMIM:180295)
- BUB1B (BUB1 mitotic checkpoint serine/threonine kinase B): mosaic variegated aneuploidy syndrome 1 (OMIM:257300, 2/10)
